# autophagosome maturation (GO:0097352)

Organism: Rattus norvegicus
Source: miEAA, GO Annotations indirect mature

microRNAs (1):
- rno-miR-30a-5p
